# gga-miR-6695-5p

Organism: Gallus gallus
Source: miRDB v6.0
Method: targets predicted by MirTarget, scored from 50 to 100; a score above 80 is most likely real

Predicted targets, score 80 to 90 (65):
- ABHD17C (abhydrolase domain containing 17C)
- ADGRB3 (adhesion G protein-coupled receptor B3)
- AGPAT4 (1-acylglycerol-3-phosphate O-acyltransferase 4)
- AK5 (adenylate kinase 5)
- AMOTL1 (angiomotin like 1)
- AREL1 (apoptosis resistant E3 ubiquitin protein ligase 1)
- ARHGAP33L2 (Rho GTPase activating protein 33 like 2)
- ATP13A2 (ATPase 13A2)
- BRD9 (bromodomain containing 9)
- C21orf91 (C21orf91 homolog)
- C2orf50 (chromosome 2 open reading frame 50)
- CDAN1 (codanin 1)
- CHD9 (chromodomain helicase DNA binding protein 9)
- CHST4 (carbohydrate sulfotransferase 4)
- CIMIP1 (ciliary microtubule inner protein 1)
- COLEC12 (collectin subfamily member 12)
- CPLX1 (complexin 1)
- DCAKD (dephospho-CoA kinase domain containing)
- DSCR3 (DSCR3 arrestin fold containing)
- DUSP5 (dual specificity phosphatase 5)
- E2F6 (E2F transcription factor 6)
- FAM117B (family with sequence similarity 117 member B)
- GABRA4 (gamma-aminobutyric acid type A receptor alpha4 subunit)
- GADD45GIP1 (GADD45G interacting protein 1)
- GATSL2 (GATS protein like 2)
- GIMAP6 (GTPase, IMAP family member 6)
- GMPS (guanine monophosphate synthase)
- GPR161 (G protein-coupled receptor 161)
- GTF2A1 (general transcription factor IIA subunit 1)
- HEG1 (heart development protein with EGF like domains 1)
- HN1L (hematological and neurological expressed 1 like)
- IL4I1 (interleukin 4 induced 1)
- KCNT1 (potassium sodium-activated channel subfamily T member 1)
- KIF1A (kinesin family member 1A)
- KLHL29 (kelch like family member 29)
- KRIT1 (KRIT1, ankyrin repeat containing)
- L3MBTL3 (L3MBTL histone methyl-lysine binding protein 3)
- LOC425470 (zona pellucida-binding protein 2-like)
- LOC428250 (NF-kappa-B inhibitor zeta-like)
- LOC768978 (keratin, type II cytoskeletal 73-like)
- NAA50 (N(alpha)-acetyltransferase 50, NatE catalytic subunit)
- PLEKHF2 (pleckstrin homology and FYVE domain containing 2)
- QSOX2 (quiescin sulfhydryl oxidase 2)
- RANBP3 (RAN binding protein 3)
- RASSF7 (Ras association domain family member 7)
- REEP5 (receptor accessory protein 5)
- RPRD1A (regulation of nuclear pre-mRNA domain containing 1A)
- RPS6KA1 (ribosomal protein S6 kinase A1)
- SLC19A2 (solute carrier family 19 member 2)
- SPAG6 (sperm associated antigen 6)
- SPRY1 (sprouty RTK signaling antagonist 1)
- SULT (sulfotransferase)
- TAFA1 (TAFA chemokine like family member 1)
- THBS1 (thrombospondin 1)
- THRAP3 (thyroid hormone receptor associated protein 3)
- TIGAR (TP53 induced glycolysis regulatory phosphatase)
- TIPIN (TIMELESS interacting protein)
- TNIK (TRAF2 and NCK interacting kinase)
- UCN3 (urocortin 3)
- WBP2 (WW domain binding protein 2)
- WBSCR22 (Williams-Beuren syndrome chromosome region 22)
- WHSC1 (Wolf-Hirschhorn syndrome candidate 1)
- XKR6 (XK related 6)
- YWHAQ (tyrosine 3-monooxygenase/tryptophan 5-monooxygenase activation protein theta)
- ZBTB25 (zinc finger and BTB domain containing 25)

Predicted targets, score 90 to 100 (24):
GRID1 KCTD5 RHOU CCDC53 GABBR2 ABRAXAS2 SMU1 UBASH3B YTHDF1 FAM78A CDCA3 HAUS1 SOGA1 CDC42 SPEF2 ELAVL2 BORCS7 PBLD RECK TM9SF3 PAX7 EPHA8 ZMYND11 NUDT16L1

Transcript models since retired from RefSeq, score 80 or more (63):
- XM_015296458
- XM_015293257
- XM_015292715
- XM_015278478
- XM_015275684
- XM_004945280
- XM_015286790
- XM_015296385
- XM_015273230
- XM_015296384
- XM_015296386
- XM_015296825
- XM_015299478
- XM_015278480
- XM_004945983
- XM_015299477
- XM_015287683
- XM_015285055
- XM_015281796
- XM_015285053
- XM_015279310
- XM_015293256
- XM_015293355
- XM_015293258
- XM_015279308
- XM_015285152
- XM_015293255
- XM_015274672
- XM_015292386
- XM_015275685
- XM_015296906
- XM_015275686
- XM_420237
- XM_015296439
- XM_015294536
- XM_015279309
- XM_015283435
- XM_015296829
- XM_004945282
- XM_015286791
- XM_015278680
- XM_015294532
- XM_015292379
- XM_015278483
- XM_015273434
- XM_015280736
- XM_015286792
- XM_015286723
- XM_015285145
- XM_004951040
- XM_414379
- XM_015275687
- XM_015273662
- XM_015285054
- XM_015278481
- XM_015278482
- XM_015278479
- XM_015275926
- XM_015291716
- XM_015279311
- XM_015296904
- XM_015296828
- XM_015301454
